Thymoma childhood
Homo sapiens, Enrichr library Rare Diseases AutoRIF ARCHS4 Predictions

Set type: genes associated with a disease
Resource: https://amp.pharm.mssm.edu/geneshot/

Genes (200):
ABCA7, ABHD17A, ABR, ABTB1, ADAM8, ADGRE5, AGPAT3, AKNA, ANAPC2, ANXA11, ANXA6, APOBR, ARAP1, ARHGAP27, ARHGAP30, ARHGAP4, ARHGAP45, ARHGEF1, ARHGEF11, ARHGEF18, ARHGEF2, ARRB2, ATP2A3, ATXN7L3, BCL3,
CAMTA2, CANT1, CAPZB, CDC42SE1, CHD3, CHMP4B, CHPF2, CIC, CMTR1, CORO1A, CORO7, COTL1, CRTC2, CSK, CSNK1G2, CTDSP1, CYTH1, DENND4B, DGKQ, DGKZ, DNAJB2, DNAJC5, DNM2, EEIG1, EFHD2,
EHBP1L1, ELF4, EML3, ENGASE, ETS1, FAM53B, FBRS, FKBP8, FMNL1, FURIN, GAK, GMIP, GNAI2, GNB2, GPSM3, GRINA, GRK2, GRK6, GRN, HCK, HCLS1, HLA-A, HLA-C, HLA-E, IL10RA,
IL4R, IQSEC1, ISY1-RAB43, ITM2B, KCNAB2, KDM2A, KHNYN, KLF13, LAMP1, LASP1, LENG8, LGALS9, LRCH4, LRP10, MAN2B1, MAP3K3, MAPK8IP3, MAPKAPK2, MED15, MGAT1, MICAL2, MINK1, MLLT6, MSN, MVP,
MYH9, MYO1F, MYO9B, NADK, NBEAL2, NLRC5, NLRP1, NUCB1, OGFR, PACS1, PARP10, PICALM, PIK3CD, PIK3R5, PIP5K1C, PITPNM1, PLCB2, PLEKHM2, PNPLA6, PPM1M, PPP1R12C, PPP1R18, PPP1R9B, PPP3R1, PPP6R1,
PRKACA, PRKCD, PTK2B, PXN, R3HDM4, RAB35, RAB5B, RAB5C, RALGDS, RAPGEF1, RASA3, RASAL3, RASSF5, REXO1, RIN3, RPS6KA1, SBF1, SBNO2, SDF4, SECTM1, SELPLG, SEPTIN9, SH3BP1, SH3BP5L, SIPA1,
SIRPA, SMAP2, SPOCK2, STAT5B, STAT6, STK40, STXBP2, SUN2, TAOK2, TAP1, TBC1D2B, TCIRG1, TEP1, TFE3, TGFB1, TGOLN2, THEMIS2, TLE5, TLN1, TMBIM1, TMC6, TMEM127, TMEM259, TMEM63A, TNFRSF14,
TNFRSF1A, TNFRSF1B, TPCN1, TRAPPC10, TRAPPC14, TSC22D4, TYK2, UNC93B1, UPF1, USF2, VASP, VIPR1, VSIR, WAS, WBP2, WDR1, WDR81, WDTC1, XAB2, XPO6, YPEL3, ZDHHC18, ZDHHC5, ZER1, ZYX
